microRNA set: UCCAGCC
Species: Homo sapiens
Database: miEAA, miRBase Seed family mature

microRNAs (2):
hsa-miR-6512-3p, hsa-miR-6720-5p
